Curated Gene Ontology annotations of one organism
Evidence codes: IDA direct assay

extracellular region (cellular component, GO:0005576)
- P01050 (Hirudin variant-1): located in, IDA PMID:3013692

synapse (cellular component, GO:0045202)
- inx1 (Innexin): located in, IDA PMID:14749433
- inx2 (Innexin): located in, IDA PMID:14749433

gap junction channel activity (molecular function, GO:0005243)
- inx1: enables, IDA PMID:14749433
- inx2: enables, IDA PMID:14749433

serine-type endopeptidase inhibitor activity (molecular function, GO:0004867)
- P01050: enables, IDA PMID:3013692

cell communication by electrical coupling (biological process, GO:0010644)
- inx1: involved in, IDA PMID:14749433
- inx2: involved in, IDA PMID:14749433

Organism: Hirudo medicinalis
